GO term: late endosome to vacuole transport
Species: Aspergillus nidulans FGSC A4
Database: Gene Ontology annotations
Description: The directed movement of substances from late endosomes to the vacuole. In yeast, after transport to the prevacuolar compartment, endocytic content is delivered to the late endosome and on to the vacuole. This pathway is analogous to endosome to lysosome transport.
Identifier: GO:0045324
Parent terms: is a vacuolar transport; is a vesicle-mediated transport
Child terms with annotated genes: late endosome to vacuole transport via multivesicular body sorting pathway (23)
Aspect: biological process
Evidence codes: IBA biological aspect of ancestor; IEA electronic annotation

Genes annotated directly (5):
- ANIA_00576 (ubiquitin-binding serine/threonine protein kinase VPS15): involved in, IBA; IEA
- ANIA_06898 (ESCRT-III subunit protein DID4): involved in, IBA; IEA
- ANIA_06920 (ESCRT-III subunit protein VPS24): involved in, IBA; IEA
- ANIA_09396 (protein didB): involved in, IBA
- ANIA_10213 (beclin 1): involved in, IBA

Genes annotated directly: involved in, IEA (5):
ANIA_03003, ANIA_03061, ANIA_07106, ANIA_10129, snf7

Further genes annotated to more specific terms (15):
ANIA_00255, ANIA_00777, ANIA_00831, ANIA_01365, ANIA_05632, ANIA_05710, ANIA_05972, ANIA_06544, ANIA_06546, ANIA_07037, ANIA_07310, bro1, hse1, hulA, vps27
